GOBP_PERISTALSIS
Mus musculus, MSigDB 2026.2.Mm, GO biological process

peristalsis

Exact source: GO:0030432

Members (13):
- Agt (angiotensinogen)
- Dlg1 (discs large MAGUK scaffold protein 1)
- Drd1 (dopamine receptor D1)
- Drd2 (dopamine receptor D2)
- Gdnf (glial cell line derived neurotrophic factor)
- Neurog1 (neurogenin 1)
- Npy1r (neuropeptide Y receptor Y1)
- P2rx2 (purinergic receptor P2X, ligand-gated ion channel, 2)
- P2rx3 (purinergic receptor P2X, ligand-gated ion channel, 3)
- Sstr2 (somatostatin receptor 2)
- Tifab (TRAF-interacting protein with forkhead-associated domain, family member B)
- Trpa1 (transient receptor potential cation channel, subfamily A, member 1)
- Tshz3 (teashirt zinc finger family member 3)
